cyclooxygenase
Homo sapiens, Harmonizome dataset GeneRIF Biological Term Annotations

Set type: biological term
Association: gene-biological term associations from literature-supported statements describing functions of genes
Measurement: association by literature curation

Genes (39):
AGT ALDH1A1 ALOX5 ANP32A BGLAP BIRC5 CASP1 CASP3 CASP8 CREBBP CXCL8 EGFR ELAVL1 ELMO1 ERBB2 ESR1 GJA1 HPSE IDO1 IFNL1 IL1B IL6 JUN MAPK14 MIF
NFKB1 NOS2 NOS3 NR4A2 PRDX1 PTGR2 PTGS1 PTGS2 PTPA TLR4 TP53 TREM1 TYMP VEGFA
